# transsulfuration

Organism: Sus scrofa
Source: Gene Ontology annotations
Aspect: biological process
Evidence codes: IBA biological aspect of ancestor; IEA electronic annotation

The interconversion of homocysteine and cysteine via cystathionine. In contrast with enteric bacteria and mammals, Saccharomyces cerevisiae has two transsulfuration pathways employing two separate sets of enzymes.

Genes annotated directly (1):
- CTH (cystathionine gamma-lyase): involved in, IEA; IBA

Identifier: GO:0019346
Synonyms: transsulphuration
Parent terms: is a homocysteine metabolic process; is a proteinogenic amino acid metabolic process
